Organism: Homo sapiens
Source: Enrichr library Rummagene signatures
Set type: gene sets mined from supplementary tables of open-access papers
Resource: https://rummagene.com/

Labelled down (29):
ARRDC3, CLEC2L, CPNE1, DCLRE1C, ENPEP, FUS, GJC1, GP9, KIF22, KLK12, MAT2B, MICOS13, MORF4L2, MSC, NARS1, NIFK, NKX2-5, OR2Z1, PGLYRP3, POLR2E, PTH1R, RBM15, RBPJL, SLC25A5, SUMO3,
TAS2R3, TSPYL1, TSPYL6, ZNF281

Gene set: PMC9174458-Table 4.xls-pVADvB Only Down 78-Unnamed 2
Study: PMC9174458
